# TG(18:0/20:4(8Z,11Z,14Z,17Z)/18:2(9Z,12Z))

Organism: Homo sapiens
Source: Harmonizome dataset HMDB Metabolites of Enzymes
Set type: metabolite
Association: protein-metabolite associations by manual literature curation
Measurement: association by literature curation

Genes (34):
- CPT2 (carnitine palmitoyltransferase 2)
- LPL (lipoprotein lipase)
- CEL (carboxyl ester lipase)
- APOA4 (apolipoprotein A4)
- SLC27A1 (solute carrier family 27 member 1)
- MTTP (microsomal triglyceride transfer protein)
- APOA5 (apolipoprotein A5)
- CPT1A (carnitine palmitoyltransferase 1A)
- LIPF (lipase F, gastric type)
- MGLL (monoglyceride lipase)
- LIPC (lipase C, hepatic type)
- DGAT2 (diacylglycerol O-acyltransferase 2)
- LIPE (lipase E, hormone sensitive type)
- CES1 (carboxylesterase 1)
- APOC3 (apolipoprotein C3)
- PNPLA4 (patatin like domain 4, phospholipase and triacylglycerol lipase)
- PLB1 (phospholipase B1)
- CPT1B (carnitine palmitoyltransferase 1B)
- CETP (cholesteryl ester transfer protein)
- PNLIP (pancreatic lipase)
- APOE (apolipoprotein E)
- PNLIPRP2 (pancreatic lipase related protein 2 (gene/pseudogene))
- LIPA (lipase A, lysosomal acid type)
- APOA1 (apolipoprotein A1)
- DGAT1 (diacylglycerol O-acyltransferase 1)
- MOGAT2 (monoacylglycerol O-acyltransferase 2)
- PNPLA3 (patatin like domain 3, 1-acylglycerol-3-phosphate O-acyltransferase)
- P4HB (prolyl 4-hydroxylase subunit beta)
- PNLIPRP1 (pancreatic lipase related protein 1)
- APOB (apolipoprotein B)
- LIPG (lipase G, endothelial type)
- MOGAT1 (monoacylglycerol O-acyltransferase 1)
- CD36 (CD36 molecule (CD36 blood group))
- MOGAT3 (monoacylglycerol O-acyltransferase 3)

Link: http://www.hmdb.ca/metabolites/HMDB45355
